negative regulation of male germ cell proliferation
Drosophila melanogaster, Gene Ontology annotations

Any process that stops, prevents or reduces the frequency, rate or extent of male germ cell proliferation.

Identifier: GO:2000255
Parent terms: is a negative regulation of germ cell proliferation; is a negative regulation of reproductive process; is a regulation of male germ cell proliferation
Regulates: negatively regulates male germ cell proliferation
Aspect: biological process
Evidence codes: IMP mutant phenotype

Genes annotated directly (3):
- bam (bag of marbles): involved in, IMP PMID:9334284
- bgcn (benign gonial cell neoplasm): involved in, IMP PMID:9334284
- Doa (Darkener of apricot): involved in, IMP PMID:23376537
